# utilization of nitrogen source: decreased (amino acid)

Organism: Candida albicans SC5314
Source: Candida Genome Database phenotype annotations

Genes whose perturbation gives this phenotype (1):
- CSH3 (Csh3p): null, homozygous diploid, classical genetics PMID:14756779

Parent terms: is a utilization of nitrogen source: decreased
